Gene list: Variegate porphyria
Species: Homo sapiens
Database: Enrichr library Rare Diseases AutoRIF ARCHS4 Predictions
Set type: genes associated with a disease
Resource: https://amp.pharm.mssm.edu/geneshot/

Genes (200):
A1CF, AADAC, ABCB4, ABCC6, ABCG5, ABCG8, ACOT12, ACOX2, ACSM2A, ACSM2B, ACSM5, ACY1, ADH1A, ADH1B, ADH1C, ADH4, ADH6, AFM, AGFG2, AGT, AGXT, AGXT2, AKR1C4, ALAD, ALB,
ALDH4A1, AMBP, ANG, ANGPTL3, AOX1, APCS, APOA5, APOC1, APOC2, APOC3, APOC4-APOC2, APOF, APOH, ARG1, ASGR1, ASGR2, ASL, BAAT, BHMT, BHMT2, C1S, C2, C3P1, C4A, C4BPA,
C5, C6, C8A, C8B, C9, CES1, CFB, CFH, CFHR1, CFHR2, CFHR3, CFHR5, CFI, CPB2, CYP2A6, CYP2A7, CYP2B6, CYP2C18, CYP2C8, CYP2C9, CYP2E1, CYP4A11, CYP4A22, CYP4F2, CYP4F3,
CYP8B1, DMGDH, DPYS, EHHADH, ENTPD5, EPHX1, F10, F11, F12, F13B, F2, F5, F7, F9, FETUB, FGA, FGB, FGG, FGL1, FMO3, FMO5, FTCD, G6PC1, GBP7, GC,
GJB1, GLYAT, GLYATL1, GLYCTK, GNMT, GYS2, HABP2, HAO1, HAO2, HGD, HGFAC, HMGCS2, HNF4A, HP, HPD, HPN, HPR, HPX, HRG, HSD17B6, HYAL1, INHBC, ITIH1, ITIH2, ITIH3,
ITIH4, KNG1, MAOB, MASP2, MAT1A, MBL2, MLXIPL, MST1, MTND4P20, NAT2, NR1H4, NR1I2, ORM1, ORM2, OTC, PAH, PC, PCK2, PGLYRP2, PIPOX, PKLR, PLA2G12B, PLG, PLGLB2, PON1,
POR, PROC, PRODH2, RBP4, RBP5, RGN, RP11-407N17.3, RP4-608O15.3, RP5-966M1.6, SAA4, SDC1, SEC16B, SELENOP, SERPINA1, SERPINA10, SERPINA11, SERPINA4, SERPINA7, SERPINC1, SERPIND1, SERPINF2, SHMT1, SLC10A1, SLC22A1, SLC22A7,
SLC25A47, SLC27A2, SLC28A1, SLC2A2, SLC38A3, SLC39A14, SLCO1B1, SULT2A1, TAT, TDO2, TF, TFR2, TLCD4, TMBIM1, TMPRSS6, TMT1A, UGT1A3, UGT1A4, UGT1A9, UGT2B10, UGT2B15, UGT2B4, UGT2B7, UROC1, VTN
